# positive regulation of fast-twitch skeletal muscle fiber contraction

Organism: Sus scrofa
Source: Gene Ontology annotations
Aspect: biological process
Evidence codes: IEA electronic annotation

Any process that activates or increases the frequency, rate or extent of fast-twitch skeletal muscle contraction.

Genes annotated directly (1):
- ACTN3 (actinin alpha 3): involved in, IEA

Identifier: GO:0031448
Synonyms: positive regulation of fast-twitch skeletal muscle contraction; up regulation of fast-twitch skeletal muscle contraction; up-regulation of fast-twitch skeletal muscle contraction; upregulation of fast-twitch skeletal muscle contraction
Parent terms: is a regulation of fast-twitch skeletal muscle fiber contraction; is a positive regulation of striated muscle contraction
Regulates: positively regulates fast-twitch skeletal muscle fiber contraction
